Gene list: primary amebic meningoencephalitis
Species: Homo sapiens
Database: Harmonizome dataset DISEASES Text-mining Gene-Disease Association Evidence Scores
Description: A parasitic protozoa infectious disease that involves infection of the central nervous system caused by Naegleria fowleri. The symptoms include headache, nausea, rigidity of the neck muscles, vomiting, delirium, seizures and coma. (Human Disease Ontology, DOID_0050242)
Set type: disease
Association: gene-disease associations from automated text-mining of biomedical literature
Measurement: association by text-mining

Genes (18):
- C9 (complement C9)
- HM13 (histocompatibility minor 13)
- AOX1 (aldehyde oxidase 1)
- SULT1E1 (sulfotransferase family 1E member 1)
- CD59 (CD59 molecule (CD59 blood group))
- XDH (xanthine dehydrogenase)
- MDH2 (malate dehydrogenase 2)
- MDH1 (malate dehydrogenase 1)
- CTSL (cathepsin L)
- GPI (glucose-6-phosphate isomerase)
- STAT6 (signal transducer and activator of transcription 6)
- LAP3 (leucine aminopeptidase 3)
- IDH2 (isocitrate dehydrogenase (NADP(+)) 2)
- IDH1 (isocitrate dehydrogenase (NADP(+)) 1)
- CD69 (CD69 molecule)
- G6PD (glucose-6-phosphate dehydrogenase)
- CD79A (CD79a molecule)
- JUN (Jun proto-oncogene, AP-1 transcription factor subunit)
